# DEL

Organism: Homo sapiens
Source: Enrichr library DepMap WG CRISPR Screens Broad CellLines 2019
Set type: genes whose CRISPR knockout reduces the fitness of a cancer cell line
Resource: https://depmap.org/

Genes (387):
COX4I1, HOMER3, H2AC7, FABP5, KLHDC8A, TMEM82, EIPR1, ATG2A, SEC24A, NKX2-5, C6orf15, POLG, FAR1, SLC3A2, ANKRD11, RPP25L, RAD54L, CSDE1, COG7, RAB26, CCNT1, TIAL1, NPIPB5, H2BC18, ADSS2,
MYB, NPM3, NCOA4, SEC23IP, GFPT1, RPUSD4, ZNF469, OR7G3, PHF23, DERL2, PNISR, CAD, IRF2BP2, ACOT12, FANCI, PTDSS1, UMPS, RRAGC, CNOT11, ASF1B, DROSHA, SUPT20H, CCDC6, PMM2, ZNF133,
LENG1, LST1, C4A, MTHFD1, DDX19B, SOS1, RELA, EIF5AL1, SDHAF1, BET1, ZNF33B, OR2A1, EPC1, MED15, TFAP4, BRAT1, TEPSIN, ZFP36L1, RPIA, PTPN2, BAG6, KNTC1, TRIM11, H2AC18, GLRX3,
COX20, CYFIP1, ABCG1, CAND1, NDUFAF1, CARS2, MTMR6, TADA2B, DCPS, SLC4A7, CDK4, CTDSPL2, IDH3A, NCOA5, H2BC3, KHSRP, ALG12, TVP23C, MIMS1, OR2T27, DPPA2, CLEC18B, TMEM240, SCYL1, GCLC,
TMEM41B, ARSI, MON2, PSG8, VPS54, EGLN2, TMEM208, RRAGA, PRKAR1A, ADSS1, CERS2, CBLN1, ATP13A1, LCE1E, POLE3, VPS39, SMG8, FBXO8, PRAMEF17, MGAT1, RUNX2, GOT2, TSACC, TEAD3, PTAR1,
PEF1, GET4, H2BC12, KDSR, TSC2, COG6, MRPL44, SPTSSA, ATP1B3, TNFRSF12A, RBM15, SMIM7, ZNHIT1, PPME1, STX4, RAB18, UBE2G2, GPR137B, YME1L1, TRNAU1AP, RBSN, PEDS1, PALB2, CMIP, ATG9A,
SLC39A10, HTRA2, EGLN3, NSRP1, DDX39A, GALNT2, FBXO42, SFR1, XRCC1, RAB1B, COA6, ARMC6, ACLY, IWS1, SUDS3, NDUFB9, CIP2A, UBIAD1, BORCS8, CPAMD8, CDIN1, INTS12, NDUFS1, ARID2, TUBA3D,
GTSE1, TM7SF2, C1orf74, H2AC17, MBTD1, RPL13A, H2BC15, EP300, HLA-A, KRTCAP2, MTCH2, BTG1, H2BC10, PCDHA4, SETD5, SLC20A1, ACTG1, CYB5B, RFWD3, NPIPB6, DPH1, BRD2, UCHL5, HEATR3, PTPN1,
UBE4B, FOSL2, PGM3, GOLGA6L10, IPPK, ZFP57, ANKRD52, LCMT1, PDCD6IP, RFK, NMNAT1, EMC6, ABHD17A, KXD1, COPS9, RORC, TBL1XR1, NEK2, EIF4E2, PFAS, FASN, USE1, CDKN2AIP, OR1E2, TMEM167A,
AMFR, PPCS, IRF4, TPM4, TBC1D28, SNRPB2, CEP152, POTEI, RAB24, JUNB, CCND3, ELOVL1, GPATCH1, FPGS, SBNO2, CD2BP2, ARHGAP11A, PI4KB, OR7G2, OR4N2, RPUSD3, CYP4F11, FANCF, CS, DPH2,
ELOF1, RBM7, TBC1D20, GIGYF2, HNRNPF, SMARCA4, ARHGAP11B, GTF2H2, ATP5F1A, COA5, SURF4, TAF6L, RNF31, COX11, WBP4, YAP1, NDUFB3, USP17L5, STAT3, NDUFAF7, CAPS, MRPS15, NAMPT, PPCDC, PSMD9,
PSMF1, YIPF5, FRG1, ACACA, WDR83OS, GOLGA6L6, TADA1, OGA, SYT15, KRTAP10-9, PTMA, DNAJB1, BTBD17, SAP130, WDR59, OR8A1, ANKRD54, COG5, KCTD5, RAB1A, CNIH1, BRIP1, DPPA5, MAP2K7, HCN2,
GATAD2A, BATF3, DAZAP1, ATP5MC1, CAPRIN1, NDUFS8, TRIR, UQCR10, GOLGA8R, RAB4A, OR3A3, CHKA, STAG1, OGDH, PAICS, EEF1E1, STK11, SMARCA5, VPS52, NSMCE4A, TSC22D2, POLE4, PDE4D, MSRB1, MTRF1L,
ATP6V0D1, SSBP4, NSUN4, CBFB, ELAVL1, FUBP1, OSBP, CHTF18, NF1, C19orf25, SCAF4, NDUFC2, WBP1L, SLC25A1, BLM, ALDH18A1, HAX1, CWF19L1, CAB39, PRAMEF5, TRIM49C, DPF2, SYVN1, SLC25A48, METTL23,
FECH, DNAJB6, MTMR9, FBXO28, GOLGA2, STUB1, ADAR, TAF4, MRGPRX3, CLUH, ABCB10, RB1CC1, GLS, UROS, FIBP, VPS45, IER3IP1, LDLR, GNPNAT1, ZNF506, ELP4, TIGD1, FOXRED1, AMD1, LAMTOR1,
MICB, EAPP, ATIC, IKZF1, YPEL1, NPIPA5, WDR83, CAMLG, PGBD2, DNMT1, YTHDF2, KIF20A
